Organism: Mus musculus
Source: miEAA, GO Annotations indirect mature

microRNAs (4):
- mmu-miR-122-5p
- mmu-miR-340-5p
- mmu-miR-24-3p
- mmu-miR-181a-5p

microRNA set: NADP metabolic process (GO:0006739)
